protein-lysine 6-oxidase activity
Canis lupus familiaris, Gene Ontology annotations

Catalysis of the reaction: L-lysyl-[protein] + O2 + H2O = (S)-2-amino-6-oxohexanoyl-[protein] + H2O2 + NH4+.

Identifier: GO:0004720
Parent terms: is a oxidoreductase activity, acting on the CH-NH2 group of donors, oxygen as acceptor; is a catalytic activity, acting on a protein
Aspect: molecular function
Evidence codes: IBA biological aspect of ancestor; IEA electronic annotation

Genes annotated directly (7):
- A0A8I3S3Y7: enables, IBA
- LOXL4 (lysyl oxidase like 4): enables, IEA; IBA
- CD163 (CD163 molecule): enables, IEA
- LOXL1 (lysyl oxidase like 1): enables, IEA; IBA
- LOX (lysyl oxidase): enables, IEA; IBA
- LOXL2 (lysyl oxidase like 2): enables, IEA
- LOXL3 (lysyl oxidase like 3): enables, IEA
